GO term: tumor necrosis factor-mediated signaling pathway
Species: Bos taurus
Database: Gene Ontology annotations
Description: The series of molecular signals initiated by tumor necrosis factor binding to its receptor on the surface of a cell, and ending with the regulation of a downstream cellular process, e.g. transcription.
Identifier: GO:0033209
Synonyms: tumor necrosis factor-mediated signalling pathway
Parent terms: is a cytokine-mediated signaling pathway; part of cellular response to tumor necrosis factor
Aspect: biological process
Evidence codes: IBA biological aspect of ancestor; IEA electronic annotation

Genes annotated directly (1):
- TRAF2 (TNF receptor associated factor 2): involved in, IEA; IBA

Genes annotated directly: involved in, IEA (28):
- PTK2B (protein tyrosine kinase 2 beta)
- TNFSF18 (TNF superfamily member 18)
- TRADD (TNFRSF1A associated via death domain)
- TNFRSF17 (TNF receptor superfamily member 17)
- TRAF3 (TNF receptor associated factor 3)
- TRAF5 (TNF receptor associated factor 5)
- TNFSF11 (TNF superfamily member 11)
- CD70 (CD70 molecule)
- TNFRSF18 (TNF receptor superfamily member 18)
- TNFRSF11A (TNF receptor superfamily member 11a)
- ST18 (ST18 C2H2C-type zinc finger transcription factor)
- TNFRSF1A (TNF receptor superfamily member 1A)
- FAS (Fas cell surface death receptor)
- BIRC3 (baculoviral IAP repeat containing 3)
- PYCARD (PYD and CARD domain containing)
- EDA2R (ectodysplasin A2 receptor)
- BIRC2 (baculoviral IAP repeat containing 2)
- RELA (RELA proto-oncogene, NF-kB subunit)
- ILK (integrin linked kinase)
- FOXO3 (forkhead box O3)
- JAK2 (Janus kinase 2)
- TNFRSF1B (TNF receptor superfamily member 1B)
- TNFRSF4 (TNF receptor superfamily member 4)
- TRAF6 (TNF receptor associated factor 6)
- TRAF3IP2 (TRAF3 interacting protein 2)
- NSMAF (neutral sphingomyelinase activation associated factor)
- TXNDC17 (thioredoxin domain containing 17)
- TNFRSF13C (TNF receptor superfamily member 13C)

Genes annotated directly: involved in, IBA (4):
- TNF (tumor necrosis factor)
- IKBKB (inhibitor of nuclear factor kappa B kinase subunit beta)
- COMMD7 (COMM domain containing 7)
- CHUK (component of inhibitor of nuclear factor kappa B kinase complex)
